Organism: Homo sapiens
Source: Enrichr library BioPlex 2017
Set type: proteins that physically interact with the named protein or belong to its complex
Resource: http://bioplex.hms.harvard.edu/

Genes (17):
UBB, CCAR1, ZPR1, LTBR, INHA, SDCCAG8, CHUK, BMAL2, NEFM, TBK1, IKBKB, TANK, SYNC, TPM1, MAP3K14, CENPF, INSYN2A

Gene set: IKBKG
